Kinase: DAPK3 (death associated protein kinase 3)
Organism: Homo sapiens
Source: KEA3, The Kinase Library library
Content: substrates predicted from peptide-array kinase motifs

Predicted substrates (840):
AANAT ABCA7 ABLIM1 ABLIM3 ACIN1 ACTL8 ADD2 ADRA1D ADRB1 AEBP2 AGAP2 AICDA AKAP12 AKNA ALPK3 AMIGO1 ANKRD27 ANKRD33B ANKRD34A ANKRD35 ANO6 ANP32B APBB1IP APOBEC3B APOBEC3G
APTX AQP2 AR ARCN1 AREL1 ARHGAP11A ARHGAP15 ARHGAP17 ARHGAP20 ARHGAP21 ARHGAP23 ARHGAP27 ARHGAP29 ARHGAP31 ARHGAP39 ARHGEF17 ARHGEF26 ARHGEF38 ARHGEF5 ARID4A ARMC1 ASH1L ASPM ATF7 ATF7-NPFF
ATG2A ATL2 ATOSB ATP11C ATP1A1 ATR ATRX ATXN1 ATXN1L AURKA AURKB AURKC BAG6 BAHD1 BAZ1B BCL9L BEGAIN BICDL2 BIVM BMP2K BNIP3 BOD1L1 BORCS6 BRCA1 BRD1
BRSK2 BRWD3 BTK CAAP1 CABLES1 CABLES2 CAD CAMKK1 CASKIN1 CASKIN2 CASP6 CASP9 CBARP CBX4 CCAR2 CCDC120 CCDC86 CCDC88B CCDC9 CCM2L CCNY CCNYL1 CD163L1 CDC25A CDC25B
CDC27 CDC42BPA CDC42EP1 CDCA2 CDCA7 CDK11A CDK11B CDK12 CDK13 CDK14 CDK17 CDKN1A CDKN1B CDR2L CDT1 CDX1 CENPC CENPO CEP128 CEP170 CFTR CGB3 CGB5 CGB8 CGNL1
CHAF1A CHD1 CHD2 CHD3 CHD8 CHERP CHKB CHMP7 CHORDC1 CHRND CIC CIT CLASP1 CLDN5 CLIC6 CLK1 CLK3 CLK4 CLN3 CNOT12 CNST COL16A1 COPRS CP CPSF1
CRACDL CRACR2B CREBZF CRYBG1 CRYBG3 CTBP1 CTDSPL2 CTR9 CTTN CUX1 CYS1 DAP3 DAPK3 DCAF10 DCAF15 DCLRE1A DDA1 DDX41 DEF6 DENND2A DENND2B DENND4A DENND5A DENND5B DEPDC5
DEPTOR DGAT1 DGKZ DKC1 DLC1 DMAP1 DMXL1 DMXL2 DNPEP DNTTIP1 DOCK7 DOT1L DPYSL2 DSP DUOX1 DVL2 DYNC1LI1 EDC3 EEA1 EHBP1L1 EHMT1 EI24 EIF3A EIF4B ELP2
EML3 EMSY EPB41L3 EPS8 EPS8L2 ERBB2 ERCC6 ESR1 ESR2 ETV1 ETV5 EXD2 EXO1 EXOC3L4 EXPH5 EYA1 EYA2 EZH2 FAM135A FAM47A FBP1 FBXO41 FBXW11 FHDC1 FHOD3
FILIP1 FKBP15 FLNA FLNC FMNL1 FNBP1 FNBP1L FNIP1 FOXP1 FOXP4 FRAT1 FRMD4B FRYL GAB2 GABRB1 GABRB2 GABRB3 GAS2L1 GAS7 GATA3 GCOM1 GFAP GHDC GLI3 GLUL
GMIP GNA12 GNA13 GOLGA3 GOLGA8H GOLGA8J GOLGA8K GOLGA8M GOLGA8T GOLM2 GON4L GP1BA GPATCH2 GPATCH8 GPBP1 GPBP1L1 GPR15 GPR161 GPR174 GPSM2 GRAP2 GRHL1 GRID2IP GRIN1 GRK7
GRWD1 GTSE1 GUCA1B H4C1 H4C11 H4C12 H4C13 H4C14 H4C15 H4C2 H4C3 H4C4 H4C5 H4C6 H4C8 H4C9 HASPIN HBP1 HCRTR1 HEATR3 HEATR5A HECTD1 HEXD HEXIM1 HIPK2
HLCS HNRNPK HNRNPU HPS5 HSD17B11 HSP90AB1 HUWE1 IER2 IGF2R IL1A IL2RA IMMT INAVA ING5 INTS9 INVS IQGAP2 IRAG1 IRF2BP2 IRF2BPL IRS1 IRS2 ITGB4 JMJD6 JMY
JPT1 KANK1 KAT5 KAT6A KCMF1 KCNAB1 KCNAB2 KCNH2 KCNJ1 KCNJ16 KCNK13 KCNK2 KCNK3 KCNK9 KCNN2 KCTD15 KCTD8 KDM2B KDM3B KDM5A KIAA1671 KIDINS220 KIF13B KIF14 KIF16B
KIF1C KIF20B KIF23 KIF2A KIF2C KIF4A KIF7 KIT KLC4 KLF5 KLHDC7B KMT2A KNL1 KSR1 KSR2 LAG3 LARP1 LASP1 LDB3 LEMD2 LIMA1 LIMCH1 LIMK1 LIMK2 LIN9
LIPE LLGL2 LMNA LMOD1 LPIN3 LRCH3 LRPAP1 LRRC41 LRRFIP1 LTF LUC7L3 LYAR LYL1 LYST MACF1 MADD MALT1 MAP3K11 MAP3K2 MAP3K7 MAP4K4 MAP7D1 MAP7D3 MAPKAP1 MARCHF7
MARK1 MARK2 MARK3 MARK4 MAST1 MAST2 MATR3 MBOAT2 MCF2L MCM2 MCM3 MCM5 MCOLN1 MCOLN2 MCRS1 MDM2 MEF2D MEPCE MEX3C MEX3D MICAL1 MICAL3 MICALL1 MIDEAS MINK1
MKI67 MLPH MLXIPL MN1 MORC3 MPHOSPH8 MPIG6B MPLKIP MPRIP MRM2 MS4A1 MSANTD4 MTMR10 MTUS1 MVD MYBBP1A MYC MYD88 MYH1 MYH15 MYH2 MYH8 MYL11 MYO10 MYO18A
MYO1E MYO1F MYO3A MYO9A MYO9B MYOM1 MYOM3 N4BP1 NAB1 NAV1 NBEAL2 NCAPH NCBP1 NCF1 NCOA6 NCOR1 NCOR2 NDE1 NEB NEBL NEK4 NELFA NEO1 NET1 NF2
NFATC2 NFATC3 NFATC4 NFKB1 NGEF NHS NHSL3 NIFK NIN NOP2 NRIP1 NSD3 NUDC NUFIP2 NUMA1 OBSCN ORAI1 ORC3 OSBPL10 OSBPL11 P2RY2 P3H3 P4HA1 PABIR1 PABIR2
PANK2 PARD3 PARD3B PATJ PATL1 PAWR PBRM1 PCM1 PCNT PCNX1 PDE10A PDE11A PDE3A PDE3B PDE4D PDLIM5 PDZD2 PELI1 PFKFB2 PHACTR2 PHACTR4 PHC3 PHETA1 PHF24 PHF3
PI4KB PIANP PIGB PIGX PIK3CD PIK3CG PIKFYVE PIMREG PIP5K1C PKD2 PLCG2 PLD1 PLEC PLEKHA3 PLEKHA5 PLEKHA6 PLEKHG2 PLEKHO1 PLIN1 PLIN5 PLK1 PLPP7 PLXDC2 PLXNB1 PNN
POLR2M POLR3C POU2F1 POU2F3 POU3F2 POU5F1 PPFIBP1 PPIP5K2 PPP1R10 PPP1R11 PPP1R12A PPP1R12B PPP1R12C PPP1R13L PPP1R1A PPP1R1B PPP1R1C PPP1R8 PPP2R5C PPP2R5D PRDM2 PREP PRICKLE3 PRKCA PRKD1
PRKD2 PRKD3 PRPF38B PRPF40A PRR14L PRR36 PRRC2B PRUNE2 PTBP1 PTPN12 PTPN14 PYGO2 RABEP1 RACGAP1 RAI14 RAPGEF1 RAPGEF2 RAPGEF6 RARA RARG RASAL2 RASAL3 RASGRP1 RASGRP2 RASGRP3
RASIP1 RASSF1 RASSF4 RASSF6 RB1CC1 RBL2 RBM12B RBM15B RBM34 RBM5 RBM8A RCSD1 RECQL4 RELA REM1 REM2 RGCC RGS12 RGS14 RGS3 RHBDF2 RIF1 RIMS1 RIMS2 RIMS3
RIPK1 RMI1 RND3 RNF111 RNF157 RNF31 ROCK1 ROCK2 RPL15 RPL18A RPL34 RPS6 RPSA RRAD RSBN1 RSF1 RTKN RUFY1 RUVBL2 RYR2 S1PR1 SACK1G SAFB SAFB2 SALL3
SAP30L SAPCD2 SARM1 SART1 SASH1 SAV1 SAXO6 SBSPON SCAF1 SCAP SCARF1 SCLT1 SEC61A1 SECISBP2L SELENON SENP2 SETD1A SETD2 SETD5 SETMAR SETX SF3B1 SH2D5 SH3PXD2A SHCBP1
SHROOM4 SHTN1 SIAH1 SIK1 SIK2 SIK3 SIRT1 SKI SLC18B1 SLC3A2 SLC4A4 SLC6A15 SLC6A2 SLC8B1 SLF2 SLX9 SMAD3 SMARCA4 SMARCB1 SMCHD1 SMN1 SMN2 SNIP1 SNX1 SNX12
SNX2 SNX3 SNX4 SON SORBS2 SOS1 SOX9 SP100 SP110 SPEG SPN SRCAP SRCIN1 SRF SRRM1 SRRM2 SRSF10 SRSF2 SSH1 SSTR5 STAG2 STAR STARD13 STARD8 STIM1
STK24 STK38 STK38L STMN2 STRADA SUCO SUN1 SUN2 SUPT6H SYMPK SYN1 TAF15 TAGAP TAOK1 TATDN2 TBC1D1 TBC1D2 TBC1D30 TBC1D4 TBC1D5 TCF20 TDRD3 TERF1 TERF2IP TESK2
TEX2 THEMIS2 THOC5 TIAM1 TJP3 TMEM100 TMEM131 TMEM163 TMEM40 TNFRSF19 TNIK TNNI3 TNPO1 TOR4A TP53BP1 TPGS1 TPH1 TPH2 TPSAB1 TPSB2 TRA2A TRA2B TRIP10 TRPC1 TRPC3
TRPC6 TRPM4 TRPS1 TSC22D2 TTC14 TTC39B TTK TTN TWIST1 UACA UBA1 UBE2O UBE2T UBE3A UBR5 UHRF1 ULK1 ULK2 USP13 USP34 USP40 UTRN VANGL1 VASP VTN
WBP1 WDFY3 WDR26 WDR43 WDR44 WDR62 WDR81 WNK1 WNK4 WRNIP1 WWC3 XAF1 XIRP2 YJU2B YWHAB YWHAG YWHAZ ZBTB44 ZC3H11A ZC3H11B ZC3HAV1 ZCCHC17 ZFC3H1 ZFP36L2 ZFP91
ZFR ZMYM4 ZNF106 ZNF212 ZNF318 ZNF337 ZNF394 ZNF507 ZNF512B ZNF518A ZNF609 ZNF687 ZNF691 ZNF839 ZZZ3
